Organism: Homo sapiens
Source: SMPDB, Enrichment Map gene sets

Genes (28):
DLD, IVD, HMGCL, HIBCH, ACADS, ACAT1, ACAD8, MCCC2, PCCB, AOX1, DBT, HIBADH, AUH, ACADSB, ALDH6A1, ALDH2, BCKDHA, ABAT, OXCT1, BCKDHB, PCCA, ECHS1, MCCC1, ACAA2, HMGCS2,
ACADM, HSD17B10, BCAT1

Pathway: Isobutyryl-CoA Dehydrogenase Deficiency
Identifier: SMP0000523
